Organism: Saccharomyces cerevisiae S288C
Source: Alliance of Genome Resources disease annotations
Evidence codes: IEA electronic annotation

Associated genes (18):
- ARE1 (sterol acyltransferase): marker via orthology, IEA based on Dgat1 (Rno)
- ARE2 (sterol acyltransferase): marker via orthology, IEA based on Dgat1 (Rno)
- DGA1 (diacylglycerol O-acyltransferase): marker via orthology, IEA based on Dgat2 (Rno)
- DNM1 (dynamin-related GTPase DNM1): marker via orthology, IEA based on Dnm1l (Rno)
- ECM14 (putative metallocarboxypeptidase): implicated via orthology, IEA based on CPB2 (Hsa)
- EST2 (telomerase reverse transcriptase): implicated via orthology, IEA based on Tert (Rno)
- FIS1 (Fis1p): marker via orthology, IEA based on Fis1 (Rno)
- FZO1 (mitofusin): marker via orthology, IEA based on Mfn1 (Rno)
- HMG1 (hydroxymethylglutaryl-CoA reductase (NADPH) HMG1): marker via orthology, IEA based on Hmgcr (Rno)
- HMG2 (hydroxymethylglutaryl-CoA reductase (NADPH) HMG2): marker via orthology, IEA based on Hmgcr (Rno)
- MET12 (methylenetetrahydrofolate reductase (NAD(P)H) MET12): implicated via orthology, IEA based on MTHFR (Hsa)
- MET13 (methylenetetrahydrofolate reductase (NAD(P)H) MET13): implicated via orthology, IEA based on MTHFR (Hsa)
- MGM1 (dynamin-related GTPase MGM1): marker via orthology, IEA based on Opa1 (Rno)
- MYO1 (myosin 1): implicated via orthology, IEA based on MYH9 (Hsa)
- PFF1 (Pff1p): implicated via orthology, IEA based on Ermp1 (Mmu)
- RTN1 (Rtn1p): implicated via orthology, IEA based on Rtn3 (Mmu)
- YJL163C (uncharacterized protein): marker via orthology, IEA based on Slc46a1 (Rno)
- YLR001C (uncharacterized protein): marker via orthology, IEA based on POSTN (Hsa)

Further genes annotated to more specific terms (28):
- AIM14 (putative metalloreductase)
- BPT1 (ATP-binding cassette bilirubin transporter BPT1)
- CAR1 (arginase)
- CTA1 (catalase A)
- CTT1 (catalase T)
- ERG10 (acetyl-CoA C-acetyltransferase)
- FRE5 (putative ferric-chelate reductase)
- FRE8 (putative ferric-chelate reductase)
- GLO1 (lactoylglutathione lyase GLO1)
- GLR1 (glutathione-disulfide reductase GLR1)
- GTT2 (glutathione transferase GTT2)
- HMS1 (Hms1p)
- IZH1 (PAQR-type receptor)
- IZH2 (PAQR-type receptor)
- IZH3 (Izh3p)
- LRO1 (phospholipid:diacylglycerol acyltransferase)
- NOG1 (putative GTPase NOG1)
- NPP1 (nucleotide diphosphatase/phosphodiesterase NPP1)
- NPP2 (nucleotide diphosphatase/phosphodiesterase NPP2)
- NSG1 (Nsg1p)
- NSG2 (Nsg2p)
- PAH1 (phosphatidate phosphatase PAH1)
- STE6 (ATP-binding cassette a-factor transporter STE6)
- TOR1 (phosphatidylinositol kinase-related protein kinase TOR1)
- TOR2 (phosphatidylinositol kinase-related protein kinase TOR2)
- TYE7 (Tye7p)
- VPS30 (beclin 1)
- YCF1 (ATP-binding cassette glutathione S-conjugate transporter YCF1)

Disease: chronic kidney disease
A kidney failure that is characterized by the gradual loss of kidney function, present for a minimum of 3 months. CKD is classified based on cause, glomerular filtration rate (GFR) category (G2-G5), and albuminuria category (A1-A3).
Identifier: DOID:784
Synonyms: chronic kidney diseases; chronic kidney insufficiencies; chronic kidney insufficiency; chronic renal disease; chronic renal diseases; chronic renal failure
Parent terms: is a kidney failure
Child terms with annotated genes: end stage renal disease (36)
